Organism: Mus musculus
Source: miEAA, NPInter precursor

microRNAs (2):
mmu-mir-150, mmu-mir-421

microRNA set: Nrf1
